Organism: Homo sapiens
Source: Harmonizome dataset LOCATE Curated Protein Localization Annotations
Set type: cellular component
Association: protein-cellular component associations from low-throughput or high-throughput protein localization assays
Measurement: association by data aggregation

Genes (212):
ABCA2, ABCA5, ABCB9, ABCC1, ACP2, ACP5, ACRV1, AGA, ALOX15B, ANKFY1, AOAH, APOA5, APP, AQP4, ARSA, ARSB, ARSD, ASAH1, ASGR1, ASGR2, ATP5F1B, ATP6V0C, ATP6V1A, ATP6V1B2, ATP6V1E1,
ATP6V1G1, ATRAID, BACE1, BHMT2, BID, BRI3, C1GALT1, CAMLG, CANX, CD14, CD1E, CD209, CD3G, CD63, CD68, CHMP4A, CLCN7, CLN3, CST7, CTBS, CTNS, CTSA, CTSB, CTSC, CTSD,
CTSF, CTSG, CTSH, CTSK, CTSL, CTSO, CTSS, CTSV, CTSZ, CYB5A, CYBA, CYTH1, CYTH2, DAPK2, DCTN2, DIABLO, DNASE2, DPP7, DYNC1H1, EDNRB, ENTPD4, ENTPD7, FAM193A, FKBP2, FLOT1,
FLOT2, FN1, FUCA2, GAA, GALC, GBA1, GGH, GLA, GLB1, GM2A, GNS, GPR143, GUSB, HASPIN, HAX1, HCK, HEXA, HEXB, HLA-DMA, HLA-DOA, HLA-DOB, HPSE, HS2ST1, HYAL2, IAPP,
IDS, IDUA, IFI27, IFI30, IFITM3, IPO4, ITM2C, KIF1B, KTN1, LAMP1, LAMP2, LAMTOR2, LAPTM4A, LAPTM4B, LAT, LDLR, LGMN, LIPA, LMAN2, LYST, LYZL2, MAN2B1, MANBA, MAST3, MBTPS1,
MCOLN1, MFSD8, MGST1, MMD, MON1B, MTARC2, NAAA, NAGA, NAGLU, NAPA, NDST1, NEU1, NEU4, NIPSNAP1, NPC1, NPC2, OCRL, PAQR8, PARM1, PARP14, PEBP4, PGRMC1, PIK3R2, PLA2G15, PLEKHF2,
PPT1, PRCP, PRDX5, PRDX6, PRTN3, PSAP, PSAPL1, RAB2A, RAB7B, RAC1, RAMP2, RAMP3, RAP1A, REN, RILP, RNF115, SCARB2, SCP2, SEBOX, SELE, SERPINA1, SIDT2, SLC11A1, SLC11A2, SLC17A5,
SLC2A11, SLC31A2, SLC36A1, SLC39A8, SMPD1, SNX16, SPACA1, SPESP1, SPNS1, SPPL2B, SPRY2, ST13, STX7, SYT2, SYT7, TIAL1, TM9SF1, TM9SF2, TMEM192, TMEM9, TNFSF10, TOLLIP, TPP1, TRIM14, TRIM23,
VAMP7, VAMP8, VMA21, VPS11, VPS16, VPS18, VPS33A, VPS35, VPS39, VTI1B, WDR48, ZNRF2

Set: vacuole
A closed structure, found only in eukaryotic cells, that is completely surrounded by unit membrane and contains liquid material. Cells contain one or several vacuoles, that may have different functions from each other. Vacuoles have a diverse array of functions. They can act as a storage organelle for nutrients or waste products, as a degradative compartment, as a cost-effective way of increasing cell size, and as a homeostatic regulator controlling both turgor pressure and pH of the cytosol. (Gene Ontology, GO_0005773)
Link: http://locate.imb.uq.edu.au/searchpages/HumanGO:0005773.shtml
